Organism: Homo sapiens
Source: Enrichr library ChEA 2022
Set type: target genes near binding peaks of a transcription factor in ChIP experiments
Resource: https://maayanlab.cloud/chea3/

Genes (22):
- EPRS1 (glutamyl-prolyl-tRNA synthetase 1)
- ERVV-2 (endogenous retrovirus group V member 2, envelope)
- MBOAT1 (membrane bound glycerophospholipid O-acyltransferase 1)
- TBC1D12 (TBC1 domain family member 12)
- DERL1 (derlin 1)
- GPR37L1 (G protein-coupled receptor 37 like 1)
- MED4 (mediator complex subunit 4)
- ECSIT (ECSIT signaling integrator)
- PLA2G12B (phospholipase A2 group XIIB)
- ADCK1 (aarF domain containing kinase 1)
- THBS1 (thrombospondin 1)
- RAC1 (Rac family small GTPase 1)
- SRSF4 (serine and arginine rich splicing factor 4)
- OR6C1 (olfactory receptor family 6 subfamily C member 1)
- ERAS (ES cell expressed Ras)
- CLPTM1 (CLPTM1 regulator of GABA type A receptor forward trafficking)
- RFESD (Rieske Fe-S domain containing)
- CIAO3 (cytosolic iron-sulfur assembly component 3)
- VANGL1 (VANGL planar cell polarity protein 1)
- EYA3 (EYA transcriptional coactivator and phosphatase 3)
- SOCS2 (suppressor of cytokine signaling 2)
- BRD9 (bromodomain containing 9)

Set: E2F2 33952803 ChIP-Seq Patient Human Synovium
Study: PMID:33952803
